Entorhinal area, medial part, ventral zone, layer 2
Mus musculus, Enrichr library Allen Brain Atlas

Set type: genes expressed above or below the brain average in a brain structure
Resource: http://www.brain-map.org/

Up-regulated or higher (301):
Abca8b, Abhd11, Abhd14b, Abhd16a, Abtb1, Acot12, Acvr2a, Adam33, Adamts16, Adcy8, Adgrl2, Agbl4, Agtr1a, Prg3, Ak2, Aldh18a1, Ankle2, Arhgap17, Armc10, Armc7, Asb6, Atg10, Rad54l, Axl, Barx2,
Bcat2, C10ORF76, C19ORF45, C1ORF177, C3ar1, Calhm5, Cpb1, Ccdc28b, Ccdc83, Ccnb3, Cd2bp2, Cdc73, Cdh4, Cdh7, Cdrt4, Cenatac, Cep55, Chchd6, Chek1, Ckap2, Cldn19, Clnk, Cmtm4, Cnga2, Cnot1,
Col23a1, Cox16, Cpa3, Cpne2, Crnkl1, Cxcl13, Cyp8b1, Dcn, Des, Dio3, Dmwd, Dnajb12, Dnd1, Dok2, Dpy19l3, Dus1l, E2f4, Efna1, Efna3, Egln2, Elf2, Eml6, Entpd5, Eps8l3, F9,
Fam181b, Fam8a1, Fance, Fbln2, Fbrs, Fbxl6, Fcho2, Fem1a, Fgf4, Fgl1, Fibcd1, Filip1, Fkbp6, Foxb1, Foxg1, Foxl1, Gcc2, Ghrl, Gjb2, Gmip, Gnpat, Gosr1, Gpr61, Gpr85, Gprasp1,
Gpx6, Grhl1, Grxcr2, Gspt2, Hand1, Haus8, Ppox, Hdgf, Hes7, Hinfp, HIST1H2BI, Hnrnpul2, Hoxa9, Hpcal1, Hsd17b10, Hsd3b7, Ikzf1, Il18bp, Junb, Kcnc4, Kcnv2, Kctd4, Kctd6, Kdm6a, Klf5,
Klk9, Kng1, L2hgdh, Larp1, Lhfpl1, Lhx2, Lman2l, Lrat, Lypd1, Maco1, Mapk3, Mdfic, Mdk, Meig1, Mep1a, Mip, Mkln1, Moxd1, Mrpl27, Mrps31, Mtfp1, Mvp, Myh11, Myo1h, N4bp2l1,
Ncoa2, Ncor1, Ndufv3, Nfu1, Nkain2, Nle1, Nlrp6, Nnmt, Noazfp, Nphs2, Nucb2, Nuf2, Oas3, Omg, Os9, Osbpl11, Osbpl6, Oxtr, P3h1, Pak3, Pard6b, Parp14, Pax9, Pcsk9, Pde9a,
Pdk1, Pfkfb4, Pik3r5, Pitx3, Pkig, Pla2g4f, Plcz1, Plk4, Plscr3, Plscr4, Plxdc2, Ccn3, Plxnc1, Pot1a, Pou2af3, Ppm1g, Ppm1j, Prg2, Prkcz, Prpf38a, Prr3, Pth2r, Ptpdc1, Ptpn1, Ptrh2,
Ptx3, Pus10, Rapgef4, Rcan1, Rcc1l, Rdh12, Rev3l, Rfx1, Rgs14, Rgs18, Rnf10, Rnf121, Rnf130, Rnps1, Rps6ka5, Rrp15, Rrp7a, Rspo2, Saa1, Serp2, Sh3bp4, Shmt1, Six1, Slc13a1, Slc16a14,
Slc25a22, Slc26a2, Slc2a10, Slc2a3, Slc38a7, Smad5, Smoc1, Smpd4, Smyd3, Snu13, Snx18, Xdh, Spatc1, Spryd4, Ssr3, Sstr1, Stat3, Stk32b, Stn1, Tdrd6, Tek, Terf1, Tex13a, Tgfb3, Tgm5,
Thap1, Thap2, Thoc3, Thra, Timm17b, Tle3, Tlx1, Tmc6, Tmem39b, Tmem9, Tmlhe, Tnfaip8l3, Tnfsf4, Tnpo3, Tox3, Traf1, Trh, Trhr, Trim24, Trim25, Trmt2a, Trmt5, Trpc4, Tsc22d1, Ttc28,
Txnrd3, Ube4a, Ugp2, Uncx, Usp10, Usp53, Uxs1, Vps4a, Wdr74, Wdsub1, Wnt3a, Xbp1, Xpo7, Xrcc6, Xrn1, Yap1, Zc3h14, Zcchc3, Zdhhc6, Zfp346, Zfp37, Zfp593, ZNF226, ZNF627, Zp2,
Zxdc

Down-regulated or lower (300):
Acadm Acbd3 Ccr10 Actr1a Actr5 Adgrg6 Afp Aicda Alms1 Ankle1 Ankmy1 Ankrd24 Arfgef2 Arhgap30 Arhgef10l Arhgef40 Arl2bp Arrdc5 Asb1 Asb10 Aspa Atad5 Atp8b1 B4galt4 Banf1
Bcl2l1 Bcl6b Bpifc C10ORF2 C14ORF80 C1ORF50 C20ORF196 C2ORF44 C6ORF118 C8g C9ORF135 C9ORF69 C9orf72 Ca14 Ca2 Carmil1 Cavin4 Ccdc116 Ccdc120 Cdh23 Cdkn3 Cdr2 Cdr2l Cfap65 Chd9
Chek2 Chic2 Chrne CLCA4 Cldn11 Cldn12 Cldn14 Cldn22 Cldn23 Clic4 Cmc1 Cmpk2 Cntn6 Col12a1 Commd9 Cpeb2 Cryab Crygn Csf1 Csrp1 Csrp2 Gip Ctns Ctps1 Daam1
Dact1 Ddx19b Cr2 Drc11 Dscc1 Dynlt5 Efhc2 Ehd2 Eml3 Enpep Enpp4 Ergic2 F11 Fabp1 Fads6 Fam163a FAM205A Fkbp4 Fmnl3 Foxr1 Fut4 Galnt13 Gemin6 Glb1l Gna12
Gnrhr Gp2 Gpc2 Gpha2 Gpr179 Gpr50 Gpr82 Gramd2b Gstm1 Gstp1 Gtf3a Gtse1 H2aj H3c8 Hacl1 Hao1 Hcn2 Hcn3 Hdx Hemk1 Hjurp Hnrnpr Hydin Ifngr1 Immt
Inpp5a Insl6 Insrr Isl1 Isyna1 Itga7 Itpkb Kcnj10 Kcnmb2 KIAA1407 Kif13a Klhl29 Klk6 Krt18 Krtdap Lgi3 Limk1 Lipa Lipf LOC100507656 Lpar1 Lrig3 Lrp1b Lrrc10b Lrrtm2
Lsamp Lyzl6 MAGEA11 Map2k6 Map4k2 Marveld3 Mbnl1 Mcam Mefv Meox2 Mettl27 Mid2 Mill2 Minpp1 Mlana Mmp27 Mobp Mog Morn2 Mpzl1 Mrpl1 Mrps11 Mrps15 Msi1 Mag
Myl9 Myo1a Naa30 Nanos1 Naxd Nccrp1 Neurl2 Nipal4 Nlrc3 Npc1 Nt5e Ogg1 Omp Opalin Or52h1 Or5a1 Otoa Pappa Paqr6 Parp12 Pbld1 Pcdhb11 Pcdhb2 Pde3a Pde8a
Pdhb Phospho1 Pip5kl1 Pkhd1l1 Plcb4 Plin1 Plin3 Plin4 Plod1 Plpp4 Plxnb3 Pnpla6 Ppm1n Ppp1r14a Prdx1 Mbp Prom1 Prr9 Psat1 Pstpip2 Ptgfr Ptk6 Pxk Pym1 Rab11a
Rab44 Rad50 Rasa4 Rasal3 Rasgrp2 Rbms1 Rbpjl Reg3a Ripply2 Rnmt Rpp30 Rrp1b Rspo1 Rtkn2 Rufy2 Samd10 Scaper Scn7a Septin4 Setbp1 Sftpc Shc1 Sigirr Slc12a2 Slc25a34
Slc25a38 Slc25a39 Slc26a3 Slc27a4 Slc4a9 Slc6a19 Slc7a10 Slc7a13 Slc8a3 Sod1 Sox13 Spast Spdef Spesp1 Spn Stag2 STRA13 Stx18 Sult2b1 Syt5 TAS2R4 Tbc1d15 Tchp Thnsl1 Timm23
Tjp3 Tmc7 Tmem169 Tmem87b Tnfrsf13c Tom1l2 Trim16 TRIM6-TRIM34 Tspan2 Ttyh2 Ubxn2a Ugt8a Unc5cl Usp39 Usp42 Usp6nl Vasp Vat1 Vcl Vim Vsig2 Vwf ZNF726 Zp3 Zswim2
